hsa-miR-545-3p
Homo sapiens, DIANA-TarBase v9

Targets supported by HITS-CLIP (144):
- ACTG1 (actin gamma 1)
- ADAM9 (ADAM metallopeptidase domain 9)
- AHCYL2 (adenosylhomocysteinase like 2)
- AKIRIN2 (akirin 2)
- ANK3 (ankyrin 3)
- APPBP2 (amyloid beta precursor protein binding protein 2)
- ARF3 (ARF GTPase 3)
- ARHGDIA (Rho GDP dissociation inhibitor alpha)
- ARID1B (AT-rich interaction domain 1B)
- ARPC1A (actin related protein 2/3 complex subunit 1A)
- ATP1A1 (ATPase Na+/K+ transporting subunit alpha 1)
- ATPAF1 (ATP synthase mitochondrial F1 complex assembly factor 1)
- ATRX (ATRX chromatin remodeler)
- B4GALT6 (beta-1,4-galactosyltransferase 6)
- BCORL1 (BCL6 corepressor like 1)
- BICD1 (BICD cargo adaptor 1)
- BLTP1 (bridge-like lipid transfer protein family member 1)
- BMP2 (bone morphogenetic protein 2)
- BMPR2 (bone morphogenetic protein receptor type 2)
- BSN (bassoon presynaptic cytomatrix protein)
- BTG3 (BTG anti-proliferation factor 3)
- CCT4 (chaperonin containing TCP1 subunit 4)
- CCT5 (chaperonin containing TCP1 subunit 5)
- CDKL2 (cyclin dependent kinase like 2)
- CEP290 (centrosomal protein 290)
- CEP85L (centrosomal protein 85L)
- CHL1 (cell adhesion molecule L1 like)
- CLASP2 (cytoplasmic linker associated protein 2)
- CLK3 (CDC like kinase 3)
- CLTC (clathrin heavy chain)
- CNKSR2 (connector enhancer of kinase suppressor of Ras 2)
- COPB2 (coat protein complex I subunit beta 2)
- COPS2 (COP9 signalosome subunit 2)
- CSE1L (chromosome segregation 1 like)
- DARS1 (aspartyl-tRNA synthetase 1)
- DCT (dopachrome tautomerase)
- DDX17 (DEAD-box helicase 17)
- DDX24 (DEAD-box helicase 24)
- DLAT (dihydrolipoamide S-acetyltransferase)
- DNAJB2 (DnaJ heat shock protein family (Hsp40) member B2)
- DNAJC6 (DnaJ heat shock protein family (Hsp40) member C6)
- DNER (delta/notch like EGF repeat containing)
- DSP (desmoplakin)
- DSTN (destrin, actin depolymerizing factor)
- DYNC1H1 (dynein cytoplasmic 1 heavy chain 1)
- EDIL3 (EGF like and discoidin domains 3)
- EIF4G3 (eukaryotic translation initiation factor 4 gamma 3)
- ENO2 (enolase 2)
- ENSG00000284292
- ERH (ERH mRNA splicing and mitosis factor)
- FARP2 (FERM, ARH/RhoGEF and pleckstrin domain protein 2)
- FBXO9 (F-box protein 9)
- FMNL2 (formin like 2)
- FMR1 (fragile X messenger ribonucleoprotein 1)
- G6PC2 (glucose-6-phosphatase catalytic subunit 2)
- GABRG2 (gamma-aminobutyric acid type A receptor subunit gamma2)
- GAD1 (glutamate decarboxylase 1)
- GOLGA6L4 (golgin A6 family like 4)
- GOLGA7 (golgin A7)
- GPATCH8 (G-patch domain containing 8)
- GRIN2B (glutamate ionotropic receptor NMDA type subunit 2B)
- GUCY1B1 (guanylate cyclase 1 soluble subunit beta 1)
- HADHA (hydroxyacyl-CoA dehydrogenase trifunctional multienzyme complex subunit alpha)
- HDLBP (high density lipoprotein binding protein)
- HNRNPH3 (heterogeneous nuclear ribonucleoprotein H3)
- HSP90B1 (heat shock protein 90 beta family member 1)
- HSPA4 (heat shock protein family A (Hsp70) member 4)
- HUWE1 (HECT, UBA and WWE domain containing E3 ubiquitin protein ligase 1)
- INTS2 (integrator complex subunit 2)
- INTS7 (integrator complex subunit 7)
- ISL1 (ISL LIM homeobox 1)
- KBTBD7 (kelch repeat and BTB domain containing 7)
- KDM5B (lysine demethylase 5B)
- KIAA0513 (KIAA0513)
- KIF1B (kinesin family member 1B)
- LANCL1 (LanC like glutathione S-transferase 1)
- LMBRD2 (LMBR1 domain containing 2)
- LONP2 (lon peptidase 2, peroxisomal)
- LPAR1 (lysophosphatidic acid receptor 1)
- LRP1B (LDL receptor related protein 1B)
- MARCHF7 (membrane associated ring-CH-type finger 7)
- MIDEAS (mitotic deacetylase associated SANT domain protein)
- MON2 (MON2 regulator of endosome-to-Golgi trafficking)
- MOSMO (modulator of smoothened)
- MYO18A (myosin XVIIIA)
- NF1 (neurofibromin 1)
- NISCH (nischarin)
- NKIRAS1 (NFKB inhibitor interacting Ras like 1)
- NLGN1 (neuroligin 1)
- NLK (nemo like kinase)
- NUDT11 (nudix hydrolase 11)
- NUP133 (nucleoporin 133)
- OGT (O-linked N-acetylglucosamine (GlcNAc) transferase)
- PAICS (phosphoribosylaminoimidazole carboxylase and phosphoribosylaminoimidazolesuccinocarboxamide synthase)
- PAN3 (poly(A) specific ribonuclease subunit PAN3)
- PCCB (propionyl-CoA carboxylase subunit beta)
- PCNX1 (pecanex 1)
- PLK2 (polo like kinase 2)
- PNISR (PNN interacting serine and arginine rich protein)
- PPIG (peptidylprolyl isomerase G)
- PROSER1 (proline and serine rich 1)
- PRPF40A (pre-mRNA processing factor 40A)
- PTPRK (protein tyrosine phosphatase receptor type K)
- PUM2 (pumilio RNA binding family member 2)
- RCN2 (reticulocalbin 2)
- RINT1 (RAD50 interactor 1)
- RNF138 (ring finger protein 138)
- RPL17 (ribosomal protein L17)
- RPL17-C18orf32 (RPL17-C18orf32 readthrough)
- RPS6KC1 (ribosomal protein S6 kinase C1)
- RRAGC (Ras related GTP binding C)
- SAR1B (secretion associated Ras related GTPase 1B)
- SAXO6 (stabilizer of axonemal microtubules 6)
- SEC63 (SEC63 protein translocation regulator)
- SEMA4D (semaphorin 4D)
- SERPINI1 (serpin family I member 1)
- SKIL (SKI like proto-oncogene)
- SLC3A2 (solute carrier family 3 member 2)
- SLC6A17 (solute carrier family 6 member 17)
- SMIM14 (small integral membrane protein 14)
- SRSF1 (serine and arginine rich splicing factor 1)
- SUGCT (succinyl-CoA:glutarate-CoA transferase)
- TAX1BP1 (Tax1 binding protein 1)
- TBC1D1 (TBC1 domain family member 1)
- TJP1 (tight junction protein 1)
- TM2D3 (TM2 domain containing 3)
- TMX1 (thioredoxin related transmembrane protein 1)
- TNPO3 (transportin 3)
- TPM3 (tropomyosin 3)
- TUBGCP2 (tubulin gamma complex component 2)
- TXNDC12 (thioredoxin domain containing 12)
- UBE2D1 (ubiquitin conjugating enzyme E2 D1)
- UBE2K (ubiquitin conjugating enzyme E2 K)
- UBL3 (ubiquitin like 3)
- UBQLN1 (ubiquilin 1)
- UHMK1 (U2AF homology motif kinase 1)
- VPS13C (vacuolar protein sorting 13 homolog C)
- VPS13D (vacuolar protein sorting 13 homolog D)
- VWF (von Willebrand factor)
- WLS (Wnt ligand secretion mediator)
- ZC3H14 (zinc finger CCCH-type containing 14)
- ZFYVE19 (zinc finger FYVE-type containing 19)
- ZNF385D (zinc finger protein 385D)
- ZNRF3 (zinc and ring finger 3)

Targets supported by HITS-CLIP, PAR-CLIP (9):
ACSL4 DDX3X G3BP2 H1-0 QKI SLC25A3 SNRNP200 STT3A URGCP-MRPS24

Targets supported by PAR-CLIP (135):
- AAK1 (AP2 associated kinase 1)
- ADAM10 (ADAM metallopeptidase domain 10)
- ADIPOR2 (adiponectin receptor 2)
- AMOTL1 (angiomotin like 1)
- ANXA2 (annexin A2)
- ANXA9 (annexin A9)
- ARID5B (AT-rich interaction domain 5B)
- ATF7 (activating transcription factor 7)
- ATG14 (autophagy related 14)
- ATP6V0B (ATPase H+ transporting V0 subunit b)
- BAP1 (BRCA1 associated deubiquitinase 1)
- BBS7 (Bardet-Biedl syndrome 7)
- BLTP3B (bridge-like lipid transfer protein family member 3B)
- CCND1 (cyclin D1)
- CCNT2 (cyclin T2)
- CCP110 (centriolar coiled-coil protein 110)
- CD2AP (CD2 associated protein)
- CD81 (CD81 molecule)
- CDC42 (cell division cycle 42)
- CDK17 (cyclin dependent kinase 17)
- CHURC1 (churchill domain containing 1)
- COPZ1 (coat protein complex I subunit zeta 1)
- CREBRF (CREB3 regulatory factor)
- CSNK1D (casein kinase 1 delta)
- CSNK2A1 (casein kinase 2 alpha 1)
- CYRIB (CYFIP related Rac1 interactor B)
- DAD1 (defender against cell death 1)
- DCAF13 (DDB1 and CUL4 associated factor 13)
- DHX34 (DExH-box helicase 34)
- DMTF1 (cyclin D binding myb like transcription factor 1)
- DPM1 (dolichyl-phosphate mannosyltransferase subunit 1, catalytic)
- DYNC2I2 (dynein 2 intermediate chain 2)
- EIF2S3 (eukaryotic translation initiation factor 2 subunit gamma)
- ENAH (ENAH actin regulator)
- EPC1 (enhancer of polycomb 1)
- FAM120A (family with sequence similarity 120 member A)
- FAM120C (family with sequence similarity 120 member C)
- FCHSD2 (FCH and double SH3 domains 2)
- FGF2 (fibroblast growth factor 2)
- FLCN (folliculin)
- GAPVD1 (GTPase activating protein and VPS9 domains 1)
- GDPGP1 (GDP-D-glucose phosphorylase 1)
- GTF2H3 (general transcription factor IIH subunit 3)
- HECTD1 (HECT domain E3 ubiquitin protein ligase 1)
- HINT1 (histidine triad nucleotide binding protein 1)
- HMGCS1 (3-hydroxy-3-methylglutaryl-CoA synthase 1)
- HNRNPA0 (heterogeneous nuclear ribonucleoprotein A0)
- HOXC11 (homeobox C11)
- HSPA1B (heat shock protein family A (Hsp70) member 1B)
- INPP4B (inositol polyphosphate-4-phosphatase type II B)
- IRF2BP2 (interferon regulatory factor 2 binding protein 2)
- KLHDC10 (kelch domain containing 10)
- KLHL15 (kelch like family member 15)
- KMT2D (lysine methyltransferase 2D)
- KMT5B (lysine methyltransferase 5B)
- LEPROTL1 (leptin receptor overlapping transcript like 1)
- LIMA1 (LIM domain and actin binding 1)
- LPCAT4 (lysophosphatidylcholine acyltransferase 4)
- LRRC57 (leucine rich repeat containing 57)
- MECP2 (methyl-CpG binding protein 2)
- METAP2 (methionyl aminopeptidase 2)
- MKNK1 (MAPK interacting serine/threonine kinase 1)
- MRPS30 (mitochondrial ribosomal protein S30)
- MTF1 (metal regulatory transcription factor 1)
- MTMR9 (myotubularin related protein 9)
- NAA60 (N-alpha-acetyltransferase 60, NatF catalytic subunit)
- NARF (nuclear prelamin A recognition factor)
- NAV2 (neuron navigator 2)
- NDUFV1 (NADH:ubiquinone oxidoreductase core subunit V1)
- NFE2L2 (NFE2 like bZIP transcription factor 2)
- NFIB (nuclear factor I B)
- NUCLEOLIN (nucleolin multifunctional protein)
- NUFIP2 (nuclear FMR1 interacting protein 2)
- NXT1 (nuclear transport factor 2 like export factor 1)
- OLR1 (oxidized low density lipoprotein receptor 1)
- ORC1 (origin recognition complex subunit 1)
- PAQR3 (progestin and adipoQ receptor family member 3)
- PARP1 (poly(ADP-ribose) polymerase 1)
- PCBP2 (poly(rC) binding protein 2)
- PIP4K2C (phosphatidylinositol-5-phosphate 4-kinase type 2 gamma)
- PKM (pyruvate kinase M1/2)
- PLRG1 (pleiotropic regulator 1)
- PPP1R12B (protein phosphatase 1 regulatory subunit 12B)
- PPP2R5D (protein phosphatase 2 regulatory subunit B'delta)
- PRKAB2 (protein kinase AMP-activated non-catalytic subunit beta 2)
- PRKD3 (protein kinase D3)
- PRMT1 (protein arginine methyltransferase 1)
- PURB (purine rich element binding protein B)
- RACGAP1 (Rac GTPase activating protein 1)
- RAD23B (RAD23 nucleotide excision repair protein B)
- RASA2 (RAS p21 protein activator 2)
- RASSF8 (Ras association domain family member 8)
- RBM27 (RNA binding motif protein 27)
- RBSN (rabenosyn, RAB effector)
- RLIM (ring finger protein, LIM domain interacting)
- RNF217 (ring finger protein 217)
- RPL3 (ribosomal protein L3)
- S100PBP (S100P binding protein)
- SAMD1 (sterile alpha motif domain containing 1)
- SCD (stearoyl-CoA desaturase)
- SCNM1 (sodium channel modifier 1)
- SF3B1 (splicing factor 3b subunit 1)
- SF3B3 (splicing factor 3b subunit 3)
- SGK1 (serum/glucocorticoid regulated kinase 1)
- SKI (SKI proto-oncogene)
- SLC11A2 (solute carrier family 11 member 2)
- SLC1A5 (solute carrier family 1 member 5)
- SLC23A1 (solute carrier family 23 member 1)
- SLC25A36 (solute carrier family 25 member 36)
- SMAD7 (SMAD family member 7)
- SPATS2 (spermatogenesis associated serine rich 2)
- SURF4 (surfeit 4)
- SYPL1 (synaptophysin like 1)
- SYVN1 (synoviolin 1)
- TMED7 (transmembrane p24 trafficking protein 7)
- TMEM154 (transmembrane protein 154)
- TMEM41B (transmembrane protein 41B)
- TOM1L2 (target of myb1 like 2 membrane trafficking protein)
- TPM2 (tropomyosin 2)
- TRAF7 (TNF receptor associated factor 7)
- TRIM28 (tripartite motif containing 28)
- TSC1 (TSC complex subunit 1)
- TSNAX (translin associated factor X)
- TTC17 (tetratricopeptide repeat domain 17)
- TUBB (tubulin beta class I)
- UBE2G1 (ubiquitin conjugating enzyme E2 G1)
- USP31 (ubiquitin specific peptidase 31)
- WDR5 (WD repeat domain 5)
- WDR54 (WD repeat domain 54)
- YIPF4 (Yip1 domain family member 4)
- ZCCHC14 (zinc finger CCHC-type containing 14)
- ZCCHC3 (zinc finger CCHC-type containing 3)
- ZFHX4 (zinc finger homeobox 4)
- ZNF267 (zinc finger protein 267)
- ZNF451 (zinc finger protein 451)
